Gene set: PLCPRF5
Species: Homo sapiens
Database: Harmonizome dataset CCLE Cell Line Gene Expression Profiles
Description: Human malignant liver hepatoma cell line; established from a 24-years-old human male. The line was originally contaminated with mycoplasma, and was cured by treatment with BM-cycline. The cells secrete HBsAg. (BRENDA Tissue and Enzyme Source Ontology, BTO_0003492)
Set type: cell line
Association: gene-cell line associations by differential expression of gene across cell lines
Measurement: gene expression by microarray

High expression (301):
TMEM9, BORCS8, CNTN1, SLC25A15, AGTR1, OOEP, PAH, RIC8B, FAM47A, FGA, NTS, ARMC6, BORCS7, ONECUT1, G6PC1, TMEM161A, HOXA1, MAP3K8, ELOVL2, FGG, PPP2R1B, ABCD3, SPSB2, CSGALNACT1, SLC51B,
TCF21, CFAP184, TMED6, RSPH9, NR4A1, TESK1, RND1, SLC17A5, NT5C2, NR2C2AP, PDE8A, SRMS, CDC42BPG, TCIM, SIK2, VTN, TMED5, CRH, ARHGEF39, FOSB, SYCN, INSL6, PON3, SPATA17, DNAJC10,
SERPINA6, IGFBP1, AGT, DACT2, RFXANK, CROCCP2, LANCL1, A2M, KLB, SLC2A2, CPS1, PRDX4, PITX3, LRRC28, MBTPS2, SAGE1, FRAT1, SPEF1, CCNB3, SPESP1, VCP, GPR137, EIF2AK4, SDSL, IBTK,
AMBP, MYOM1, KRTAP3-1, SSUH2, KNG1, TTC39C, NENF, HOTAIRM1, F10, CREB3, UPP2, LINC02381, PON2, THPO, DDX43, TAS2R40, MPHOSPH8, SLC35D2, GLI1, NAT8, RELN, KLHL15, NFE2L2, PIEZO2, CASP9,
RGN, DONSON, CPS1-IT1, LOC441601, MRS2, LINC00189, SIX5, SPATA2L, SYNDIG1L, C5, CPB2, HTN3, APOB, RPL13P5, APOM, RBPMS, ATP1B4, FUCA2, SCML1, C8G, GLUD2, TESC, RFX6, ITIH2, SMIM13,
CCDC13, ELOVL3, C1QB, GUCA2B, CIRBP-AS1, VPS33A, CGA, ADH1A, GPX5, TF, SPPL2A, H2BW2, PAQR9, DNAH12, RTN4RL2, C3orf22, SCAND3, CNNM2, NR4A2, KCNA4, LINC01588, PIRT, A1CF, HCRT, IFNAR2,
EPB41L5, DCAF4L2, OOSP2, KRT222, GLMP, SEMA4G, ASB11, APOH, APCS, LOC100506351, RIPK2, MAU2, EEIG2, DPAGT1, LOC100506718, SULT1C4, CNNM1, LOC100505727, OFCC1, F2, PHKA2, PTP4A1, ITIH6, ARHGEF12, UCA1,
FKBP2, CFAP95, EID3, TMEM120A, TM4SF5, LOC285819, SERPING1, PRSS16, ORC4, LOC283856, LIN7B, GNAL, GNG5, PECR, NRBP1, FGB, ARL2, GADD45B, RPS6KA3, CHST9, PDK4, NQO2, PIGO, PRODH2, ETNPPL,
ASGR1, APOA2, SEC61A2, SYPL2, FOXN1, SLC66A3, LIPC, RNF17, LGR4, UGT2A3, DOK4, SYAP1, SPO11, ACOT9, TULP2, CPN1, C2orf72, CFAP298, PPP1R2, COQ8B, FLJ13224, FAM9C, GSTP1, MID1, ZNRF4,
HYKK, FZD5, RTKN, NPBWR1, PDE7B, VPS54, UPK1A, EYS, FGL1, GPRC5C, CACNB2, RNF4, LPGAT1, LRG1, RFK, CCDC68, SEPHS2, LOC100506922, HTR2A, CALB1, GPC6, PHYH, CCDC198, PCSK4, NFKB2,
ALDH1A1, AFP, LOC286370, PLEKHA8, LIN28B, LOC284632, CD1E, PROKR2, ABCC2, DUSP1, EIF5A2, MAGEA10, SERPINA1, METTL21A, CMTM8, SH3GLB1, RASSF9, LOC145837, EGR4, AHSP, CPD, TMEM62, LINC00473, CCNJL, LINC00312,
FLRT2, TTLL9, PDIA6, RWDD2A, SLC30A8, SARM1, GPRIN3, NECTIN2, PUDP, TM4SF4, ASGR2, HOXA5, CDH9, ZNF865, LINC01618, HABP2, ATP5F1C, SYT5, RBBP7, NR4A3, ADAM18, CRNN, HSPA1L, SLC5A9, RELB,
TLCD1

Low expression (127):
ATP13A3, SLC25A38, PIK3CA, LOC100286925, CHMP4A, KLHDC10, NELL1, ZNF32-AS3, TBL1XR1, DHRS4-AS1, NDUFB5, RPS6, MRPL47, ACTL6A, RBM23, XRN1, VRTN, FEM1C, NUCKS1, FXR1, ZNF639, C5orf22, ZNF510, CCT5, ZNF654,
RICTOR, TBC1D20, HOXC11, GPATCH2L, UQCRC2, USP20, LRFN4, LOC100506403, CIRBP, NAPB, IQCF3, JAK2, GPR17, SNX19, TAF7, MFN1, MIR205, ACAP2, ATP5PB, PPIP5K1, DNAL4, RTL10, ZBTB6, MYBPC2, HIPK2,
MYH16, MTMR3, SH3BP2, CNOT8, SRCIN1, SMARCA4, HSD3B2, PHKB, PDPR, CDC42EP3, KIAA0087, APRG1, ZNF442, NT5DC4, S100A6, BRD1, HPS4, MARVELD1, DNAJC19, BTBD6, PWWP2A, MINAR1, ZNF426, POLR1HASP, TFEC,
ZMYND12, BUB3, SLC25A37, ZNF148, ABCB6, ZNF197, FOXF2, ZXDC, CX3CR1, DEAF1, ADH7, ISY1, NAALADL2, RLN1, CDH4, CREBBP, NOAZFP, NR1D2, ELP4, MATR3, PISD, LSG1, ZC3H7A, LIN7C, LAMB2P1,
PCNP, LOC729296, UHRF2, RANBP6, DDX20, CD55, MEAF6, RNF14, CACNA1E, ZNF827, KAT6B, RPL11, MSL1, CIPC, MAML2, ZNF572, GTF2F2, CEP20, NIPBL, YPEL3, NCK1, AREL1, MARF1, TENT4A, COPG2,
SRSF5, ISM1
